Neurod2 (neurogenic differentiation 2)
Mus musculus, DoRothEA, low-confidence levels D and E

Confidence scale: A (highest, curated) to E (lowest, predicted from motifs or co-expression)

Confidence E, positive mode of regulation (787):
Mief1, Mbl2, Usp19, Stx6, Tfap2c, Pls3, Nfrkb, Atxn7l3, Cxcl11, Actl6b, Limch1, Rin1, Six5, Rhbdf2, Krt28, Adgb, H2-DMb2, Kif5a, Ap3d1, Zic1, Fbxl7, Kdm7a, Inpp5j, Mtor, Parp14,
Wrap53, Gstt2, Elf2, Tmem215, Slc1a6, Ergic1, Tac4, Urgcp, Pde11a, Cldn20, Erbb3, Frmd4b, Hps4, Crabp1, Smim19, Tpbg, Orc3, Poln, Plekhh1, C8a, Gpt2, Abca1, Gzmk, Psap, Grm7,
Usp45, Or5ac20, Tcf12, Nyx, Gabrg2, Tmem89, Sncb, Emilin1, Tmem91, Serpina1c, Lpcat3, Slc6a1, Ptafr, Cnnm1, Fam151a, Pacrg, Ifna14, Dhx37, Maff, Ang5, Rrp12, Cntrob, Lemd2, Rfx7, Ifna11,
Or5v1, Picalm, Cep250, Ifna6, Tpcn1, Elmod3, Mustn1, Ina, Scn11a, Pttg1ip, Tpd52, Tnfrsf14, Prpf4b, Serpina1a, Abi1, Tmem151b, Melk, Hgfac, Cfap70, Trappc12, Aasdhppt, Rraga, Krtap5-2, Col6a5, 2510002D24Rik,
Gnrhr, Paqr7, Cdc42bpa, Ifna5, Fgd1, Ctnna2, AB124611, Higd1b, Serpina1b, Fgf23, Mmp11, Tnnc1, Il17f, Fbxl15, Pla1a, Gjb6, Atp1a1, Eogt, Lrp3, Trim12c, Snapc2, St8sia5, Mobp, Wdr59, Use1,
Trim5, Dad1, Klc3, Ttll3, Nlrp4a, Ttbk1, Ggt1, Elavl3, Cacna1b, Rora, Cyp4f18, Msl3, Apba3, Zbtb20, Cd84, Gldc, Gask1b, Atp1a3, Zfp280c, Mprip, Or52w1, Tlk1, Hoxa9, Zfp423, Ercc2,
Gpha2, Ang, Thpo, Ugt1a2, Mbd1, Rasgrf1, Rrn3, Ncoa4, Zfp428, Ccdc187, Chlsn, Nfatc2ip, Cfap69, Chgb, Tmem266, Psme4, Txnl1, Uba5, Zng1, Slc35a1, Pigo, Nlrp4f, Trpm4, Calcb, Ifna1,
Atp9a, Nup50l, Defb13, Slc20a2, Jph4, Eif4e3, Slc25a20, Dym, Apba2, Dab1, Cd6, Pml, Cacng5, Cnbd2, Ifnab, Rnf112, Slain1, Fam20a, Dnah1, Spsb4, Fam131c, Marchf11, Star, Mst1, Zfp827,
Or7a38, Hira, Tkt, Ccl11, Efcab6, Ralgps1, Rxrg, Col9a1, Tbc1d2b, Asxl1, Mavs, Pou5f1, Mad2l1bp, Jakmip3, Elmo2, Dpp8, Ttyh2, Slc12a5, Arpc1b, Mbnl2, Cog1, Khdc1c, Pacs1, Mdga2, Siah3,
Ncan, Rbbp8, Pold1, Zcchc18, Pcsk2, Katnbl1, Cluh, Neurod1, Abr, Trim47, Adgrb3, Prss57, Nhlrc4, Eif4enif1, Trim30a, Ngb, Grin1, Lyzl1, Chst12, Serpina1e, Or5j3, Slc26a7, Trim65, Ang2, Sez6,
Olig1, Pde8a, Srrm4, Mapk8ip2, Atxn3, Syne4, Or7a40, Cd3g, Dgkb, Zmiz2, Slc4a8, Fzd4, Plek, Cenph, Ptpn20, Spata2l, Clca1, Ctdspl, Tagln3, Tal1, Dll3, Tle5, Zc3h14, Samd13, Afg3l2,
Cpz, Zfp57, Chrnb4, Nrsn1, Krtap16-1, Coro6, Necab2, Ankrd55, Gphb5, Spryd4, Cdh23, Dlec1, Clec4f, Septin14, Spmip6, Cplx2, D930020B18Rik, Itgae, Or52h1, Nptx1, Zfp78, Acadvl, Tshz2, Rapgef4, Nrxn3,
Nlrp4b, Brwd1, Plekhb2, Trim10, Gfod1, Pigq, Sbno2, Sdk1, Rab37, Dthd1, Frey1, Crhr1, Rtp2, Spata7, Rnase4, Zfp668, Rnf166, Gpr19, Tmem45a2, Caln1, Tap1, Clstn3, Pla2g2f, Aatk, Iqcn,
Stambpl1, Elavl4, Ccdc150, Ppp2r2c, Asb6, Acaca, Pidd1, Gatm, Stam, Sugp1, Plcb2, Or5ac16, Has1, 2310022A10Rik, Rbfox2, Grb7, Mrln, Flywch1, Amer1, Emid1, Spns2, Nlrp4c, Pdcd5, Ifna15, Alas2,
Ido1, Rnf38, Cdkl3, Trp53i11, Slc16a2, Pltp, Or5ac17, Ctnnbl1, Ifna7, Bcl2l13, Serpina1d, Lgi3, Kcnc1, Ogdhl, Slc45a4, Dpysl5, Dach2, Slc13a3, Aptx, Tmem260, Nefl, Patj, Hoxa11, Ipo13, Doc2b,
Fezf2, Vps35, Rbm10, Lrrc37a, C1qc, Itih2, Sh3kbp1, Mtdh, Rnf123, Zic2, Aacs, Fam227b, Ipo4, Scaper, Foxred2, Grip2, Trim25, Slc24a2, Vgf, Cacng6, Fabp7, Mansc1, Rtn1, Cubn, Top2b,
Ccdc177, Slc36a1, Nme8, Fam193b, Tnni3k, Tex38, Ftcd, Cd1d1, Ssu2, Prlr, Mcmdc2, Pafah1b1, Rgs20, Serpinb7, Cdc20b, Grap2, Mrpl54, Thrap3, Or6c75, Tdrd3, Or5ac19, Tmod1, Siglece, Timeless, Tubb4a,
Nup50, Cpt1b, Lman2l, Kcnq2, Frem1, Zfyve19, Frmpd2, Omp, Tomm70a, Lhx1, Mrap, Cdh2, Megf8, Tgfb1i1, BC051142, Iho1, Manea, Prrt3, Trim2, Lrrc17, Shc4, Rtl4, Hnf4g, Trappc6b, Stmn1,
Trim34a, Axin2, Sigirr, Cul1, Trim34b, Pmpcb, Svep1, Or7a36, Ugt1a5, Nrep, Elf4, BC049352, Mbnl1, Or2c1, Tmem106b, Zfp260, Fam163b, Ppfia3, Prkcd, Il18r1, Sowaha, Hif1an, Tial1, Fhl5, Ogt,
Clvs2, AI429214, Psmb5, Ctu2, Apoc1, Zcchc12, Wfikkn2, Ifrd2, Elmo3, Anks3, Dicer1, Nisch, Shank1, Vstm2b, Rad54l2, Il18rap, Bahd1, Prss45, Csf3r, Tcf25, Rgs21, Ifnar2, Itih4, Mfap4, Cacna1e,
Ferd3l, Ppp1r3g, Gng2, Plcl2, Fiz1, Sh3bp1, Cckbr, Mthfsd, St8sia3, Tbx4, Fhod1, Bcan, Th, Igsf21, Otc, Med18, Klhl2, Gad1, Hrh3, Bfar, Myo18b, Nfatc4, Nrk, Mtfp1, Klhl42,
Samsn1, Zbtb18, Inmt, Ap4s1, Nlrp4e, Dock8, Kcnj4, Hs3st6, Lnp1, Abca5, Zfp750, Thtpa, Tbx15, Or5v1b, Ins1, Phf14, Camta1, Tnn, Baz2a, Med15, Tox2, Tfeb, Bloc1s2, Pcdhgc3, Atp6v1b2,
Khdc1a, Dnaaf5, Hgd, Msl1, Ang6, Ninl, Spire2, Phex, Faap100, Slc6a13, Robo2, Nhsl3, Ptprj, Acsf2, Stat5a, Zfp36l1, Ccdc106, Gna12, Ifna9, Babam2, Hpca, Gabra1, Vwce, Psmd10, Fhl2,
Sec31a, Fmn1, Card14, Ang4, Cracd, Osbpl2, Pde4c, Cspp1, L3mbtl1, Palmd, Bcas3, Scn2a, Myo1g, Ndst1, Cc2d1b, Ins2, Sarm1, Zyg11b, Ndufs1, Ctps1, Pstpip1, Acp5, Thrsp, Shmt1, Mgst1,
Synpr, Mast1, Matn1, Papss2, C130074G19Rik, Fpgt, Dmd, Nbas, Tmem208, Clk1, Cacng7, Map2, Helz, Psd, Dhcr24, Tubgcp5, Acad11, Pdp2, Plekha7, Ccdc91, Arid1a, Glod5, Sntg1, Ttc21b, Ptprk,
Csrnp3, Lair1, Nelfa, Idi1, Cd1d2, Cdk5r2, Ifna13, Arhgef2, Tmem45a, Grip1, Cdc25b, Trpc5, Cap2, Dpp6, Zfp646, Cplx4, Ca10, Unc13a, Khdc1b, Clec4g, Ltbp2, Mcts1, Cdh12, Nedd4l, Trim30c,
Rabggtb, Or10h28, Prkcg, Slc3a2, Zc3h7a, Ppfia1, Irx5, Psmb8, Stx3, Camkv, Ifna2, Pcbp4, Cerkl, Rbl1, Ankar, Mfn1, Rab3il1, Tnr, Gas2l1, Cacng3, Mrpl34, Kcnj6, Kif1a, Sec14l1, Mroh9,
Cdipt, St6galnac1, Porcn, Grm4, Ccm2, Ltb4r2, Kcnj9, Podnl1, Pfkfb3, Plekho1, Snap25, Cnn3, Zbtb48, Trim16, Vsnl1, Nkain4, Ifna4, Gng12, Usp44, Ddx4, Sun3, Prss50, Acsm1, Tmed10, Wdr6,
Or7a42, Wnt4, Dcdc2b, Pnpla2, Gng3, Diras2, Ifna16, Apbb1, Abcb9, Cdsn, Sipa1, Tmod3, Adam32, Cdyl, Eif4g3, Lurap1l, Fam110d, Piezo2, Tmtc1, St7, Arhgef18, Cyp51, Mrpl19, Trpm1, Sp7,
Foxn3, Unc13c, Upf2, Plec, Pnpla5, Cat, Prss55, Ago1, Zfhx2, Trpm6, Olfm3, Sycp2, 2410004B18Rik, Ovol3, Slc38a9, Gpr158, Pde3a, Prl, Trpc3, Arhgap42, Grb14, Tgm6, H2-DMb1, 1700102P08Rik, Matcap1,
Trim12a, Otop1, Glg1, Ccnt1, Gramd2a, Wdr37, Il1rl1, Spata20, Strn3, AW554918, Trim30d, Klf17, Fam135b, Fbxo4, Htatip2, Slc24a5, Bmx, Atp13a2, Gfap, Adgrv1, Il16, Nbr1, Cyp27b1, Litaf, Slc8a2,
Pclo, Sorbs1, Ppargc1b, Ldlrad4, Fut9, Csgalnact2, Usp32, Adamtsl5, 4930524B15Rik, Pacsin1, Ifna12, Cdc42bpg
